GO term: amino acid transport
Species: Candida tropicalis MYA-3404
Database: Gene Ontology annotations
Description: The directed movement of amino acids, organic acids containing one or more amino substituents, into, out of or within a cell, or between cells, by means of some agent such as a transporter or pore.
Identifier: GO:0006865
Parent terms: is a transport
Child terms with annotated genes: amino acid transmembrane transport (39); basic amino acid transport (1); neutral amino acid transport (1); L-amino acid transport (1); gamma-aminobutyric acid transport (1); methionine transport (1); amino acid import (2)
Aspect: biological process
Evidence codes: IEA electronic annotation

Genes annotated directly: acts upstream of or within, IEA (15):
AGP3, ALP1, CAN1, CAN2, CAN3, CTRG_00040, CTRG_00051, CTRG_03589, CTRG_04646, GAP1, GAP2, GAP4, GAP5, GNP1, HIP1

Further genes annotated to more specific terms (26):
CSH3, CTRG_03676, TPO5, CTRG_01352, AAP1, UGA4, CTRG_00090, CTRG_03683, CTRG_05872, CTRG_01121, CTRG_01125, GAP6, HNM1, STP2, UGA6, GPT1, CTRG_01353, HNM3, CTRG_02613, CTRG_02610, LYP1, MUP1, CTRG_00234, HNM4, SSY1,
CTRG_06235
